Compounds and their targets, DGIdb
Organism: Homo sapiens
Each line gives the genes, then the name.

ACE (inhibitor; GuideToPharmacology) -> RXP-407
ACE (inhibitor; GuideToPharmacology) -> QUINAPRILAT
ACE (inhibitor; GuideToPharmacology) -> TRANDOLAPRILAT
ACE (inhibitor; GuideToPharmacology) -> RAMIPRILAT
ACE (inhibitor; GuideToPharmacology); MME (inhibitor; GuideToPharmacology) -> FASIDOTRIL
ACE (inhibitor; GuideToPharmacology, TEND, TTD, TdgClinicalTrial) -> MOEXIPRIL
ACE (inhibitor; GuideToPharmacology, TEND, TTD, TdgClinicalTrial) -> SPIRAPRIL
ACE (inhibitor; GuideToPharmacology, TEND, TTD, TdgClinicalTrial) -> FOSINOPRIL
ACE2 (GuideToPharmacology) -> ABZ-SER-PRO-TYR(NO2)-OH
ACE2 (GuideToPharmacology) -> CPS4
ACE2 (TTD) -> ORE-1001
ACE2 (TTD) -> ALUNACEDASE ALFA
ACE2 (activator; GuideToPharmacology) -> XNT [PMID: 18391097]
ACE2 (inhibitor; GuideToPharmacology) -> COMPOUND 28 [PMID: 18324760]
ACE2 (inhibitor; GuideToPharmacology) -> DX600
ACE2 (inhibitor; GuideToPharmacology) -> BCY15291
ACE2 (inhibitor; GuideToPharmacology, TdgClinicalTrial) -> MLN-4760
ACHE (DTC) -> DESOXYCORDIFOLINE
ACHE (DTC) -> TURBINATINE
ACHE (GuideToPharmacology) -> ACHE REACTIVATOR 2
ACHE (NCI) -> RADIOSENSITIZING AGENT
ACHE (NCI) -> MAGNESIUM CHLORIDE ANHYDROUS
ACHE (NCI) -> GALACTITOL
ACHE (TEND, TTD, TdgClinicalTrial) -> AMBENONIUM
ACHE (TTD) -> Amidine oxime derivative 1
ACHE (TTD) -> PMID27967267-Compound-13
ACHE (TTD) -> PMID27967267-Compound-14
ACHE (TTD) -> PMID27967267-Compound-neostenine
ACHE (TTD) -> GTP-004
ACHE (TTD) -> SPH-1285
ACHE (TTD) -> Fluorinated donepezil derivative 2
ACHE (TTD) -> PMID27967267-Compound-12
ACHE (TTD) -> PMID27967267-Compound-15
ACHE (TTD) -> PMID27967267-Compound-27
ACHE (TTD) -> PMID27967267-Compound-28
ACHE (TTD) -> PMID27967267-Compound-36
ACHE (TTD) -> PMID27967267-Compound-48
ACHE (TTD) -> PMID27967267-Compound-7
ACHE (TTD) -> T-82
ACHE (TTD) -> PRX-105
